Organism: Danio rerio
Source: Alliance of Genome Resources disease annotations
Evidence codes: IEA electronic annotation

Associated genes (3):
- rpe65c (retinoid isomerohydrolase RPE65 c): implicated via orthology, IEA based on RPE65 (Hsa), Rpe65 (Mmu)
- rpe65b (retinoid isomerohydrolase RPE65 b): implicated via orthology, IEA based on RPE65 (Hsa), Rpe65 (Mmu)
- rpe65a (retinoid isomerohydrolase RPE65 a): implicated via orthology, IEA based on RPE65 (Hsa), Rpe65 (Mmu)

Disease: Leber congenital amaurosis 2
A Leber congenital amaurosis that is characterized by night blindness, some transient improvement in vision, and eventual progressive visual loss and has material basis in mutation in the RPE65 gene on chromosome 1.
Identifier: DOID:0110016
Synonyms: amaurosis congenita of Leber II; EARLY-ONSET RETINAL DYSTROPHY; LCA2; Leber congenital amaurosis type 2; Leber congenital amaurosis type II
Parent terms: is a autosomal recessive disease; is a Leber congenital amaurosis
